Organism: Bos taurus
Source: Gene Ontology annotations
Aspect: biological process
Evidence codes: IBA biological aspect of ancestor; IEA electronic annotation; ISS sequence or structural similarity

Genes annotated directly (5):
- PTCD1 (pentatricopeptide repeat domain 1): involved in, IBA; IEA
- HSD17B10 (hydroxysteroid 17-beta dehydrogenase 10): involved in, IEA
- ELAC1 (elaC ribonuclease Z 1): involved in, ISS; IEA
- ELAC2 (elaC ribonuclease Z 2): involved in, IEA
- TRMT10C (tRNA methyltransferase 10C, mitochondrial RNase P subunit): involved in, IEA

Further genes annotated to more specific terms (1):
- TRNT1 (tRNA nucleotidyl transferase 1)

GO term: tRNA 3'-end processing
The process in which the 3' end of a pre-tRNA molecule is converted to that of a mature tRNA.
Identifier: GO:0042780
Synonyms: tRNA 3' processing
Parent terms: is a tRNA processing; is a RNA 3'-end processing
Child terms with annotated genes: tRNA 3'-terminal CCA addition (3); mitochondrial tRNA 3'-end processing (4)
